Organism: Homo sapiens
Source: DisGeNET, all sources
Class: Finding

Score 0.1 to 0.3 (108):
- APP (amyloid beta precursor protein)
- FAS (Fas cell surface death receptor)
- ARSA (arylsulfatase A)
- BMPR1A (bone morphogenetic protein receptor type 1A)
- C4A (complement C4A (Chido/Rodgers blood group))
- CCR1 (C-C motif chemokine receptor 1)
- CP (ceruloplasmin)
- CSF1R (colony stimulating factor 1 receptor)
- DNMT1 (DNA methyltransferase 1)
- ATN1 (atrophin 1)
- ECM1 (extracellular matrix protein 1)
- EIF2B1 (eukaryotic translation initiation factor 2B subunit alpha)
- FGF14 (fibroblast growth factor 14)
- FMR1 (fragile X messenger ribonucleoprotein 1)
- GRN (granulin precursor)
- MSH6 (mutS homolog 6)
- HLA-B (major histocompatibility complex, class I, B)
- HLA-DQB1 (major histocompatibility complex, class II, DQ beta 1)
- IL10 (interleukin 10)
- IL12A (interleukin 12A)
- KCNQ2 (potassium voltage-gated channel subfamily Q member 2)
- KCNQ3 (potassium voltage-gated channel subfamily Q member 3)
- KRAS (KRas proto-oncogene, GTPase)
- EPCAM (epithelial cell adhesion molecule)
- MAPT (microtubule associated protein tau)
- MEFV (MEFV innate immunity regulator, pyrin)
- ATXN3 (ataxin 3)
- MLH1 (mutL homolog 1)
- MSH2 (mutS homolog 2)
- MT-CO1 (mitochondrially encoded cytochrome c oxidase I)
- MT-CO2 (mitochondrially encoded cytochrome c oxidase II)
- MT-CO3 (mitochondrially encoded cytochrome c oxidase III)
- MT-ND1 (mitochondrially encoded NADH dehydrogenase 1)
- MT-ND4 (mitochondrially encoded NADH dehydrogenase 4)
- MT-ND5 (mitochondrially encoded NADH dehydrogenase 5)
- MT-ND6 (mitochondrially encoded NADH dehydrogenase 6)
- MT-TF (mitochondrially encoded tRNA phenylalanine)
- MT-TH (mitochondrially encoded tRNA histidine)
- MT-TL1 (mitochondrially encoded tRNA leucine 1 (UUA/G))
- MT-TQ (mitochondrially encoded tRNA glutamine)
- MT-TS1 (mitochondrially encoded tRNA serine 1 (UCN))
- MT-TS2 (mitochondrially encoded tRNA serine 2 (AGU/C))
- MT-TW (mitochondrially encoded tRNA tryptophan)
- MYD88 (MYD88 innate immune signal transduction adaptor)
- NOTCH3 (notch receptor 3)
- PAH (phenylalanine hydroxylase)
- PDGFB (platelet derived growth factor subunit B)
- PDGFRB (platelet derived growth factor receptor beta)
- PIK3CA (phosphatidylinositol-4,5-bisphosphate 3-kinase catalytic subunit alpha)
- PMS1 (PMS1 homolog 1, mismatch repair system component)
- PMS2 (PMS1 homolog 2, mismatch repair system component)
- POLG (DNA polymerase gamma, catalytic subunit)
- PRKAR1B (protein kinase cAMP-dependent type I regulatory subunit beta)
- PRKCG (protein kinase C gamma)
- PRNP (prion protein (Kanno blood group))
- PSAP (prosaposin)
- PSEN1 (presenilin 1)
- PSEN2 (presenilin 2)
- ALDH18A1 (aldehyde dehydrogenase 18 family member A1)
- RPS20 (ribosomal protein S20)
- ATXN1 (ataxin 1)
- SCN2A (sodium voltage-gated channel alpha subunit 2)
- SCN8A (sodium voltage-gated channel alpha subunit 8)
- SIM1 (SIM bHLH transcription factor 1)
- SLC20A2 (solute carrier family 20 member 2)
- SORL1 (sortilin related receptor 1)
- SPAST (spastin)
- SPG7 (SPG7 matrix AAA peptidase subunit, paraplegin)
- STAT4 (signal transducer and activator of transcription 4)
- VAMP1 (vesicle associated membrane protein 1)
- TGFBR2 (transforming growth factor beta receptor 2)
- TLR4 (toll like receptor 4)
- TYROBP (transmembrane immune signaling adaptor TYROBP)
- VCP (valosin containing protein)
- KLRC4 (killer cell lectin like receptor C4)
- SQSTM1 (sequestosome 1)
- EIF2B4 (eukaryotic translation initiation factor 2B subunit delta)
- EIF2B3 (eukaryotic translation initiation factor 2B subunit gamma)
- EIF2B2 (eukaryotic translation initiation factor 2B subunit beta)
- EIF2B5 (eukaryotic translation initiation factor 2B subunit epsilon)
- XPR1 (xenotropic and polytropic retrovirus receptor 1)
- GNE (glucosamine (UDP-N-acetyl)-2-epimerase/N-acetylmannosamine kinase)
- SLC25A13 (solute carrier family 25 member 13)
- STUB1 (STIP1 homology and U-box containing protein 1)
- ABCA7 (ATP binding cassette subfamily A member 7)
- TOMM40 (translocase of outer mitochondrial membrane 40)
- AFG3L2 (AFG3 like matrix AAA peptidase subunit 2)
- FAN1 (FANCD2 and FANCI associated nuclease 1)
- VPS13A (vacuolar protein sorting 13 homolog A)
- CAMTA1 (calmodulin binding transcription activator 1)
- CHMP2B (charged multivesicular body protein 2B)
- MLH3 (mutL homolog 3)
- REEP2 (receptor accessory protein 2)
- ERAP1 (endoplasmic reticulum aminopeptidase 1)
- ADA2 (adenosine deaminase 2)
- TREM2 (triggering receptor expressed on myeloid cells 2)
- UGT1A1 (UDP glucuronosyltransferase family 1 member A1)
- TMEM106B (transmembrane protein 106B)
- TWNK (twinkle mtDNA helicase)
- JPH3 (junctophilin 3)
- MYORG (myogenesis regulating glycosidase)
- SEMA4A (semaphorin 4A)
- PRRT2 (proline rich transmembrane protein 2)
- IL23R (interleukin 23 receptor)
- ACSF3 (acyl-CoA synthetase family member 3)
- C9orf72 (C9orf72-SMCR8 complex subunit)
- UBAC2 (UBA domain containing 2)
- IL12A-AS1 (IL12A antisense RNA 1)

Disease: Memory Impairment, CTCAE 5.0
UMLS: C4553765
